Organism: Mus musculus
Source: Gene Ontology annotations
Aspect: biological process
Evidence codes: IBA biological aspect of ancestor; IMP mutant phenotype; ISO sequence orthology

Genes annotated directly (2):
- Ptpn13 (protein tyrosine phosphatase, non-receptor type 13): involved in, IBA; ISO
- Clstn3 (calsyntenin 3): involved in, IMP PMID:35420982

GO term: negative regulation of excitatory synapse assembly
Any process that stops, prevents or reduces the frequency, rate or extent of excitatory synapse assembly.
Identifier: GO:1904890
Synonyms: down regulation of excitatory synapse assembly; down regulation of excitatory synapse formation; down-regulation of excitatory synapse assembly; down-regulation of excitatory synapse formation; downregulation of excitatory synapse assembly; downregulation of excitatory synapse formation
Parent terms: is a negative regulation of synapse assembly; is a regulation of excitatory synapse assembly
Regulates: negatively regulates excitatory synapse assembly
